# Cys-tRNA(Pro) deacylase activity

Organism: Escherichia coli K-12
Source: Gene Ontology annotations
Aspect: molecular function
Evidence codes: IBA biological aspect of ancestor; IDA direct assay

Catalysis of the reaction: L-cysteinyl-tRNA(Pro) + H2O = tRNA(Pro) + L-cysteine + H+.

Genes annotated directly (1):
- ybaK (Cys-tRNA(Pro)/Cys-tRNA(Cys) deacylase YbaK): enables, IDA PMID:23185990; IBA

Identifier: GO:0043907
Synonyms: Cys-tRNA(Pro) deacetylase activity; Cys-tRNAPro hydrolase activity
Parent terms: is a aminoacyl-tRNA deacylase activity
